# CALMIDAZOLIUM CHLORIDE

Organism: Homo sapiens
Source: Harmonizome dataset DGIdb Drug Targets 2026
Set type: drug
Association: protein-drug associations by data aggregation and curation
Measurement: association by data aggregation

Genes (20):
- TMPRSS15 (transmembrane serine protease 15)
- IDE (insulin degrading enzyme)
- SUMO1 (small ubiquitin like modifier 1)
- UBE2N (ubiquitin conjugating enzyme E2 N)
- USP2 (ubiquitin specific peptidase 2)
- APAF1 (apoptotic peptidase activating factor 1)
- GLS (glutaminase)
- NPSR1 (neuropeptide S receptor 1)
- BLM (BLM RecQ like helicase)
- MPHOSPH8 (M-phase phosphoprotein 8)
- HSP90AA1 (heat shock protein 90 alpha family class A member 1)
- FEN1 (flap structure-specific endonuclease 1)
- SMAD3 (SMAD family member 3)
- ATXN2 (ataxin 2)
- POLK (DNA polymerase kappa)
- KCNH2 (potassium voltage-gated channel subfamily H member 2)
- IDH1 (isocitrate dehydrogenase (NADP(+)) 1)
- KDM4A (lysine demethylase 4A)
- GMNN (geminin DNA replication inhibitor)
- EHMT2 (euchromatic histone lysine methyltransferase 2)

Link: https://dgidb.org/results?searchType=drug&searchTerms=CALMIDAZOLIUM CHLORIDE
